let-60
Caenorhabditis elegans, WormEnrichr library Gene Interaction Hubs BioGRID 2018

Set type: interaction partners of the named gene

Genes (131):
unc-130, sdz-19, sel-9, gldi-11, cox-5B, mom-2, cgh-1, pnk-1, mig-5, hda-1, glh-1, did-2, mex-5, let-23, pkg-2, pdi-2, prx-5, smo-1, emb-5, nid-1, ver-2, hsf-1, lin-7, Y47G6A.5, dpy-2,
srh-215, F22G12.4, epi-1, vps-32.1, nhr-44, unc-6, vps-28, unc-53, atp-3, F33E11.2, mdf-1, lin-3, let-502, par-6, F54D5.5, hmg-1.2, dpy-10, mom-5, pha-4, mog-4, vps-24, chk-1, pros-1, let-653, sem-5,
lam-2, unc-62, plc-1, itr-1, ddr-2, ace-4, sel-7, egl-27, ptr-24, icd-1, efn-3, daf-12, trr-1, soc-2, rol-3, mex-3, vps-25, unc-40, vps-4, ins-22, aph-1, sma-6, mup-4, mog-5, par-5,
sop-3, hmp-2, sur-2, eor-2, dab-1, unc-52, egl-18, dsh-2, pat-3, rnt-1, kin-9, pie-1, sos-1, pal-1, scd-1, pole-3, dpy-7, sel-8, dpy-22, lin-25, ver-4, mpk-1, sur-6, mel-11, kin-30,
bar-1, cdc-25.1, pop-1, ptp-3, nhr-269, pbrm-1, lin-39, lin-29, lag-1, rme-2, mei-2, ego-1, cyc-1, gld-1, W06F12.3, egl-15, lin-35, tra-2, lrp-1, zyg-9, mua-3, lin-40, rop-1, gsk-3, his-24,
din-1, let-756, vps-20, cye-1, ksr-1, hlh-12
